mitochondrial respiratory chain complex IV assembly (GO:0033617)
Saccharomyces cerevisiae, YeastEnrichr library GO Biological Process 2018

Set type: genes annotated to a Gene Ontology biological process

Genes (20):
- CMC1 (Cmc1p)
- COA1 (Coa1p)
- COA2 (Coa2p)
- COA3 (Coa3p)
- COA4 (Coa4p)
- COA6 (Coa6p)
- COX12 (cytochrome c oxidase subunit VIb)
- COX14 (Cox14p)
- COX16 (Cox16p)
- COX17 (copper metallochaperone COX17)
- COX19 (Cox19p)
- COX20 (Cox20p)
- FMP32 (Fmp32p)
- PET100 (Pet100p)
- PET117 (Pet117p)
- PET191 (Pet191p)
- RCF1 (respiratory supercomplex assembly factor RCF1)
- RCF2 (Rcf2p)
- SHY1 (cytochrome oxidase assembly protein SHY1)
- TIM21 (Tim21p)
